# SIK2 (salt inducible kinase 2)

Organism: Homo sapiens
Source: KEA3, ARCHS4.coexp library
Content: genes co-expressed with the kinase across public RNA-seq samples

Co-expressed genes (300):
HSPA12B, ABCA9, ADIPOR2, CTIF, ANXA6, SPTBN1, SLC12A4, COL15A1, PFKFB3, TMTC1, NOTCH4, FZD4, SERPINF1, CCL14, RBMS2, AFF4, WDFY3, CD81, AQP7P5, PCYOX1, ADRA2A, HECTD4, BPNT2, MLXIPL, DDR2,
ITSN1, GPD1, CD300LG, CES1, ACOX1, BTNL9, JCAD, CIDEA, GASK1B, LEP, CDC42BPB, TSKU, MAP4, LIPE, RERE, GALNT15, ARHGEF17, PODN, HSPA12A, THRA, TNMD, GYG2, IL6ST, CCDC3, GABRE,
BOK, MPRIP, PALM2AKAP2, MGLL, WNK1, HSPB6, AQP7P2, UBXN2B, EMP1, LPP, ANO6, CIDEC, EGFL6, NFIC, SYT7, CLMP, ITGA7, PFKFB1, GHR, KIF1C, KLF9, AGTR1, YWHAG, SYNE3, NUMA1,
GABARAPL1, LVRN, TAOK1, MAOA, SH3PXD2A, PER3, EPB41L1, AQP7, TIMP2, ZHX3, DYNC1H1, PPP1R1A, ARHGAP35, PDGFRB, FBLN2, ATP2A2, C1QTNF1, LAMA4, PLAAT5, DGAT2, ADCY5, PCOLCE2, VPS13D, ATP2B4, CNOT12,
RETSAT, RHOB, RAPGEF3, FABP4, LRP5, ZBTB47, ABLIM3, MAOB, AGAP1, LAMC1, CAVIN1, KANK2, PLIN1, HDLBP, H6PD, DEFB132, HUWE1, PKD1, ARHGAP21, LRP1, PALM, PLAAT3, DPT, ZNF664, CACNA2D1,
MTURN, EPHX1, DOCK9, MCF2L, PRELP, PPARG, ADIPOQ, SEMA3G, LAMA2, CHRDL1, ADIRF, TEAD1, TAOK2, KCTD12, PDE3B, ACSL1, KIF13A, MEGF8, ALDH1L1, TOM1L2, C2CD2, KCNIP2, NFE2L1, VEGFB, PDE2A,
VKORC1L1, NPR1, SORBS1, TMT1A, AQP7P1, ASPNAT, PTPRS, PRXL2A, SCD, GLYAT, TEF, EPB41L2, MPDZ, PGRMC2, CRY2, SAMD4A, ABCA10, ITIH5, TNS1, SPTAN1, SH3D19, SETD7, ATN1, SHANK3, MICAL3,
MOCS1, AOC3, NEURL1B, IRX6, SORT1, ATP9A, G0S2, SLC16A7, ALDH2, CD151, ASPH, ZCCHC24, TNXB, RHOQ, PTPRB, MCAM, C1S, CLSTN2, KLB, PALMD, PTGER3, PDE4DIP, PRRC2B, ADH1B, FERMT2,
EIF4EBP2, GSN, SLC19A3, ADAMTS15, ACACB, SNED1, ADD1, PTPRF, MEOX1, LPL, PLXNA4, TRARG1, AQP1, ACSS2, PARVA, ECPAS, ACVR1C, NID1, RBP7, CEBPA, FAM168A, PC, DAAM2, COBLL1, ADCY4,
DAB2IP, ADGRF5, SYNPO, MRAP, MTARC1, BCL2L2, VLDLR, GPIHBP1, TNS2, FMO2, ANGPTL2, HERC2, ABCA8, ROCK2, FHL1, ITGA1, MXRA7, ECM2, DOCK6, TMEM132C, UBR3, RDH5, TGFBR2, PKDCC, EPAS1,
PNPLA2, AOX1, GPAM, MRAS, TLN2, LIFR, ARHGEF12, TSPAN9, PTPRM, PHLDB1, SKI, ECHDC2, PTPN11, SOD3, AHNAK, KIF1B, CD36, SASH1, PDK4, CYBRD1, ZNF704, ZC3H7B, CASKIN2, TRIO, SNX33,
CLEC3B, FMOD, SCARB2, CRTAP, SLIT3, SCARA5, MBNL2, NFIX, EHD2, MYO1C, THRSP, AIFM2, MACF1, LAMB2, ADCY6, HIPK2, ADGRA2, ACO1, TACC1, PLIN4, ABCA6, ZBTB4, ATP2C1, PDZD2, APP
